microRNA set: negative regulation of neuroinflammatory response (GO:0150079)
Species: Homo sapiens
Database: miEAA, GO Annotations mature

microRNAs (2):
hsa-miR-195-5p, hsa-miR-26a-5p
